# Post-transcriptional silencing by small RNAs

Organism: Homo sapiens
Source: miEAA, miRPathDB Reactome mature

microRNAs (84):
hsa-let-7a-5p, hsa-let-7b-5p, hsa-miR-103a-3p, hsa-miR-106a-5p, hsa-miR-106b-5p, hsa-miR-107, hsa-miR-126-5p, hsa-miR-1286, hsa-miR-1297, hsa-miR-130a-3p, hsa-miR-130b-3p, hsa-miR-148a-3p, hsa-miR-148b-3p, hsa-miR-152-3p, hsa-miR-15a-5p, hsa-miR-15b-5p, hsa-miR-17-5p, hsa-miR-1825, hsa-miR-185-5p, hsa-miR-195-5p, hsa-miR-19a-3p, hsa-miR-19b-3p, hsa-miR-20a-5p, hsa-miR-20b-5p, hsa-miR-21-5p,
hsa-miR-2115-5p, hsa-miR-212-3p, hsa-miR-26a-5p, hsa-miR-299-5p, hsa-miR-301a-3p, hsa-miR-301b-3p, hsa-miR-30d-5p, hsa-miR-31-5p, hsa-miR-3120-3p, hsa-miR-3121-3p, hsa-miR-320c, hsa-miR-330-3p, hsa-miR-33a-3p, hsa-miR-3616-3p, hsa-miR-3619-3p, hsa-miR-3666, hsa-miR-3678-3p, hsa-miR-382-3p, hsa-miR-3942-5p, hsa-miR-424-5p, hsa-miR-4295, hsa-miR-4465, hsa-miR-4509, hsa-miR-4528, hsa-miR-454-3p,
hsa-miR-4643, hsa-miR-4659a-3p, hsa-miR-4659b-3p, hsa-miR-4666a-5p, hsa-miR-4703-5p, hsa-miR-4776-5p, hsa-miR-4795-3p, hsa-miR-484, hsa-miR-497-5p, hsa-miR-5002-5p, hsa-miR-5010-3p, hsa-miR-5094, hsa-miR-516a-3p, hsa-miR-516b-3p, hsa-miR-519d-3p, hsa-miR-548v, hsa-miR-582-5p, hsa-miR-619-5p, hsa-miR-6506-5p, hsa-miR-652-3p, hsa-miR-671-5p, hsa-miR-6756-5p, hsa-miR-6766-5p, hsa-miR-6782-3p, hsa-miR-6804-5p,
hsa-miR-6828-3p, hsa-miR-6838-5p, hsa-miR-6841-3p, hsa-miR-6875-3p, hsa-miR-7162-5p, hsa-miR-8485, hsa-miR-877-5p, hsa-miR-93-5p, hsa-miR-99a-5p
